microRNA set: negative regulation of transcription from RNA polymerase II promoter in response to endoplasmic reticulum stress (GO:1990441)
Species: Homo sapiens
Database: miEAA, GO Annotations indirect mature

microRNAs (46):
- hsa-miR-101-3p
- hsa-miR-1321
- hsa-miR-139-5p
- hsa-miR-1470
- hsa-miR-149-3p
- hsa-miR-149-5p
- hsa-miR-155-5p
- hsa-miR-15a-5p
- hsa-miR-16-5p
- hsa-miR-200b-3p
- hsa-miR-200c-3p
- hsa-miR-203a-3p
- hsa-miR-216b-5p
- hsa-miR-2681-5p
- hsa-miR-26b-3p
- hsa-miR-26b-5p
- hsa-miR-29c-3p
- hsa-miR-30a-5p
- hsa-miR-3178
- hsa-miR-3191-5p
- hsa-miR-342-3p
- hsa-miR-3691-3p
- hsa-miR-374c-5p
- hsa-miR-429
- hsa-miR-4328
- hsa-miR-4480
- hsa-miR-4720-3p
- hsa-miR-4724-5p
- hsa-miR-4728-5p
- hsa-miR-4739
- hsa-miR-4756-5p
- hsa-miR-4783-5p
- hsa-miR-4804-3p
- hsa-miR-548a-3p
- hsa-miR-548ar-3p
- hsa-miR-548az-3p
- hsa-miR-548e-3p
- hsa-miR-548f-3p
- hsa-miR-5582-3p
- hsa-miR-633
- hsa-miR-655-3p
- hsa-miR-6785-5p
- hsa-miR-6883-5p
- hsa-miR-8084
- hsa-miR-93-5p
- hsa-miR-942-5p
